microRNA set: POLD3
Species: Homo sapiens
Database: miEAA, NPInter precursor

microRNAs (3):
hsa-mir-107, hsa-mir-6838, hsa-mir-448
